Aedes aegypti: curated Gene Ontology annotations
Source: UniProt-GOA
Evidence codes: EXP inferred from experiment; IC inferred by curator; IDA direct assay; IMP mutant phenotype; IPI physical interaction; ISS sequence or structural similarity; ND no data

2-oxoglutarate-dependent dioxygenase activity (molecular function, GO:0016706)
- AAEL009382 (Bifunctional lysine-specific demethylase and histidyl-hydroxylase NO66): enables, ISS

3'-phosphoadenosine 5'-phosphosulfate transmembrane transporter activity (molecular function, GO:0046964)
- Papst2 (Adenosine 3'-phospho 5'-phosphosulfate transporter 2): enables, ISS

3,4-dihydroxyphenylacetaldehyde synthase activity (molecular function, GO:0106425)
- AAEL010734 (3,4-dihydroxyphenylacetaldehyde synthase): enables, EXP PMID:21283636

4-hydroxybenzoate polyprenyltransferase activity (molecular function, GO:0008412)
- coq2 (4-hydroxybenzoate polyprenyltransferase, mitochondrial): enables, ISS

5'-3' DNA helicase activity (molecular function, GO:0043139)
- 5577487 (DNA 5'-3' helicase): enables, ISS

AMPylase activity (molecular function, GO:0070733)
- AAEL005383 (Protein adenylyltransferase Fic): enables, ISS

ATP binding (molecular function, GO:0005524)
- AAEL008960 (Regulator of telomere elongation helicase 1 homolog): enables, ISS
- ck (Myosin-VIIa): enables, ISS

ATP hydrolysis activity (molecular function, GO:0016887)
- pont (RuvB-like helicase 1): enables, ISS
- rept (RuvB-like helicase 2): enables, ISS
- ACT-1 (Actin-1): enables, ISS

DNA helicase activity (molecular function, GO:0003678)
- AAEL008960: enables, ISS

DNA-binding transcription factor activity (molecular function, GO:0003700)
- abd-A (Homeobox protein abdominal-A homolog): enables, ISS
- dan (Protein distal antenna): enables, ISS

DNA-directed RNA polymerase activity (molecular function, GO:0003899)
- coq2: contributes to, ISS

GTPase activity (molecular function, GO:0003924)
- AAEL010742 (Elongation factor G, mitochondrial): enables, ISS

IgE binding (molecular function, GO:0019863)
- D7 (Long form salivary protein D7L1): enables, IDA PMID:32099589

L-alanine:glyoxylate transaminase activity (molecular function, GO:0008453)
- HKT (3-hydroxykynurenine transaminase): enables, IDA PMID:11880382; enables, IDA PMID:12220660
- AGT (Alanine--glyoxylate aminotransferase): enables, IDA PMID:16681462

L-kynurenine:2-oxoglutarate transaminase activity (molecular function, GO:0016212)
- KAT (Kynurenine aminotransferase): enables, IDA PMID:15556614; enables, IDA PMID:12110301

L-kynurenine:glyoxylate transaminase activity (molecular function, GO:0047315)
- HKT: enables, IDA PMID:11880382; enables, IDA PMID:12220660

L-phenylalanine:pyruvate transaminase activity (molecular function, GO:0047312)
- HKT: enables, EXP PMID:12220660

L-serine:pyruvate transaminase activity (molecular function, GO:0004760)
- HKT: enables, EXP PMID:12220660

L-tryptophan 2,3-dioxygenase activity (molecular function, GO:0004833)
- AAEL000428 (Tryptophan 2,3-dioxygenase): enables, IDA PMID:17212352

UDP-glucosyltransferase activity (molecular function, GO:0035251)
- AAEL011121 (O-glucosyltransferase rumi homolog): enables, ISS

actin binding (molecular function, GO:0003779)
- Moe (Moesin/ezrin/radixin homolog 1): enables, ISS

alpha-amylase activity (molecular function, GO:0004556)
- AMY1 (Alpha-amylase I): enables, ISS

blue light photoreceptor activity (molecular function, GO:0009882)
- cry (Cryptochrome-1): enables, ISS

cadherin binding (molecular function, GO:0045296)
- arm (Armadillo segment polarity protein): enables, ISS

chromatin binding (molecular function, GO:0003682)
- caly (Ubiquitin carboxyl-terminal hydrolase calypso): enables, ISS

citrate synthase activity (molecular function, GO:0036440)
- AAEL011789 (Probable citrate synthase 2, mitochondrial): enables, ISS
- AAEL002956 (Probable citrate synthase 1, mitochondrial): enables, ISS

coreceptor activity (molecular function, GO:0015026)
- Ir76b (Ionotropic receptor coreceptor Ir76b): enables, IMP PMID:36261039
- Ir25a (Ionotropic receptor coreceptor Ir25a): enables, IMP PMID:36261039
- Ir8a (Ionotropic receptor coreceptor Ir8a): enables, IMP PMID:36261039

cysteine-type deubiquitinase activity (molecular function, GO:0004843)
- caly: enables, ISS

cytochrome-c oxidase activity (molecular function, GO:0004129)
- mt:CoIII (Cytochrome c oxidase subunit 3): enables, ISS
- COII (Cytochrome c oxidase subunit 2): enables, ISS
- mt:CoI (Cytochrome c oxidase subunit 1): enables, ISS

dynein complex binding (molecular function, GO:0070840)
- AAEL010772 (Dynein axonemal assembly factor 1 homolog): enables, ISS

farnesol dehydrogenase activity (molecular function, GO:0047886)
- SDR-1 (Farnesol dehydrogenase): enables, IDA PMID:19940247

flavin adenine dinucleotide binding (molecular function, GO:0050660)
- cry: enables, ISS

gap junction channel activity (molecular function, GO:0005243)
- shakB (Innexin shaking-B): enables, ISS

glucosamine 6-phosphate N-acetyltransferase activity (molecular function, GO:0004343)
- 5564041 (Glucosamine 6-phosphate N-acetyltransferase): enables, IDA PMID:15857769

glucosamine-6-phosphate deaminase activity (molecular function, GO:0004342)
- Gnpda1 (Glucosamine-6-phosphate deaminase): enables, ISS

heme binding (molecular function, GO:0020037)
- AAEL000428: enables, IDA PMID:17212352

histone H3K36 demethylase activity (molecular function, GO:0051864)
- AAEL009382: enables, ISS

histone H3K4me/H3K4me2/H3K4me3 demethylase activity (molecular function, GO:0034647)
- AAEL009382: enables, ISS

histone H3R17 methyltransferase activity (molecular function, GO:0035642)
- CARM1 (Histone-arginine methyltransferase CARMER): enables, ISS

histone H3R2 methyltransferase activity (molecular function, GO:0070611)
- CARM1: enables, ISS

histone H3R26 methyltransferase activity (molecular function, GO:0140903)
- CARM1: enables, ISS

hormone activity (molecular function, GO:0005179)
- burs124 (Bursicon): enables, ISS

hydroxyacid-oxoacid transhydrogenase activity (molecular function, GO:0047988)
- AAEL003729 (Probable hydroxyacid-oxoacid transhydrogenase, mitochondrial): enables, ISS

insulin binding (molecular function, GO:0043559)
- InR (Insulin-like receptor): enables, ISS

insulin receptor activity (molecular function, GO:0005009)
- InR: enables, ISS

insulin receptor substrate binding (molecular function, GO:0043560)
- InR: enables, ISS

iron ion binding (molecular function, GO:0005506)
- AAEL009382: enables, ISS

iron-sulfur cluster binding (molecular function, GO:0051536)
- Nubp1 (Cytosolic Fe-S cluster assembly factor Nubp1 homolog): enables, ISS

kynurenine 3-monooxygenase activity (molecular function, GO:0004502)
- kh (Kynurenine 3-monooxygenase): enables, IDA PMID:12974953

lipid binding (molecular function, GO:0008289)
- Q1HRL7 (Odorant-binding protein 22): enables, EXP PMID:30684234

metal ion binding (molecular function, GO:0046872)
- EcR (Ecdysone receptor): enables, EXP PMID:30243841

metallocarboxypeptidase activity (molecular function, GO:0004181)
- CPB1 (Carboxypeptidase B1): enables, IDA PMID:34658092; enables, IDA PMID:34750241

methylmalonate-semialdehyde dehydrogenase (acylating, NAD+) activity (molecular function, GO:0004491)
- AAEL001134 (Probable methylmalonate-semialdehyde/malonate-semialdehyde dehydrogenase [acylating], mitochondrial): enables, ISS

methylthioribulose 1-phosphate dehydratase activity (molecular function, GO:0046570)
- AAEL011830 (Probable methylthioribulose-1-phosphate dehydratase): enables, ISS

microfilament motor activity (molecular function, GO:0000146)
- ck: enables, ISS

microtubule binding (molecular function, GO:0008017)
- hook (Protein hook): enables, ISS

molecular_function (molecular function, GO:0003674)
- AAEL010189 (Band 7 protein AAEL010189): enables, ND
- AAEL010953 (Protein OPI10 homolog): enables, ND
- AAEL003858 (Essential MCU regulator, mitochondrial): enables, ND
- RpS14 (Small ribosomal subunit protein uS11): enables, ND
- cue (Protein cueball): enables, ND
- AAEL006422 (WD repeat-containing protein 55 homolog): enables, ND
- WDY (WD repeat-containing protein on Y chromosome): enables, ND
- AAEL009388 (Coiled-coil domain-containing protein 22 homolog): enables, ND

molybdenum cofactor sulfurtransferase activity (molecular function, GO:0008265)
- mal1 (Molybdenum cofactor sulfurase 1): enables, ISS
- mal3 (Molybdenum cofactor sulfurase 3): enables, ISS
- mal2 (Molybdenum cofactor sulfurase 2): enables, ISS

molybdopterin-synthase sulfurtransferase activity (molecular function, GO:0061604)
- AAEL004607 (Adenylyltransferase and sulfurtransferase MOCS3): enables, ISS

myosin light chain binding (molecular function, GO:0032027)
- ck: enables, ISS

myostimulatory hormone activity (molecular function, GO:0016084)
- PBAN (PBAN-type neuropeptides): enables, ISS

neuropeptide hormone activity (molecular function, GO:0005184)
- sNPF (Short neuropeptide F): enables, ISS
- HP-I (Head peptide): enables, IMP PMID:11931033
- PBAN: enables, ISS
- Crz (Pro-corazonin): enables, ISS

olfactory receptor activity (molecular function, GO:0004984)
- SGPRor7 (Odorant receptor coreceptor): enables, IMP PMID:23719379

peptidase inhibitor activity (molecular function, GO:0030414)
- AAEL006007 (Kazal-type trypsin inhibitor): enables, IDA PMID:20363282

peroxidase activity (molecular function, GO:0004601)
- pxt (Chorion peroxidase): enables, IDA PMID:10871050

phosphatidylinositol 3-kinase binding (molecular function, GO:0043548)
- InR: enables, ISS

photoreceptor activity (molecular function, GO:0009881)
- shakB: enables, ISS

protein binding (molecular function, GO:0005515)
- AAEL010235 (Aegyptin): enables, IPI with UniProtKB:P02452 PMID:20015075; enables, IPI with UniProtKB:P02461 PMID:20015075
- Q17NZ6 (C-type lectin mosGCTL-1): enables, IPI with UniProtKB:P06935-PRO_0000037746 PMID:20797779; enables, IPI with UniProtKB:Q16K62 PMID:20797779

protein-arginine omega-N asymmetric methyltransferase activity (molecular function, GO:0035242)
- CARM1: enables, ISS

protein-arginine omega-N monomethyltransferase activity (molecular function, GO:0035241)
- CARM1: enables, ISS

protein-arginine omega-N symmetric methyltransferase activity (molecular function, GO:0035243)
- Art7 (Protein arginine N-methyltransferase 7): enables, ISS

pyridoxal phosphate binding (molecular function, GO:0030170)
- AGT: enables, IDA PMID:16990263

pyruvate kinase activity (molecular function, GO:0004743)
- 5565629 (Pyruvate kinase): enables, IDA PMID:30578824

serine-type endopeptidase inhibitor activity (molecular function, GO:0004867)
- 15a-2 (Vitelline membrane protein 15a-2): enables, IMP PMID:2394318
- 15a-1 (Vitelline membrane protein 15a-1): enables, ISS

single-stranded DNA binding (molecular function, GO:0003697)
- 5577487: enables, ISS

tRNA binding (molecular function, GO:0000049)
- AAEL011283 (Cytoplasmic tRNA 2-thiolation protein 1): enables, ISS

transcription coactivator activity (molecular function, GO:0003713)
- pont: enables, ISS

transcription corepressor activity (molecular function, GO:0003714)
- rept: enables, ISS

translation elongation factor activity (molecular function, GO:0003746)
- AAEL010742: enables, ISS

translation initiation factor activity (molecular function, GO:0003743)
- eIF3-S9 (Eukaryotic translation initiation factor 3 subunit B): enables, ISS

trehalose transmembrane transporter activity (molecular function, GO:0015574)
- Tret1 (Facilitated trehalose transporter Tret1): enables, ISS

zinc ion binding (molecular function, GO:0008270)
- nkd (Protein naked cuticle homolog): enables, ISS
- CPB1: enables, IDA PMID:34658092; enables, IDA PMID:34750241
- AAEL011830: enables, ISS

3'-phosphoadenosine 5'-phosphosulfate transport (biological process, GO:0046963)
- Papst2: involved in, ISS

D-glucosamine catabolic process (biological process, GO:0006043)
- Gnpda1: involved in, ISS

G1/S transition of mitotic cell cycle (biological process, GO:0000082)
- Cdk8 (Cyclin-dependent kinase 8): involved in, ISS

L-arginine catabolic process (biological process, GO:0006527)
- 5575552 (Arginase): involved in, IMP PMID:23755226

L-tryptophan catabolic process (biological process, GO:0006569)
- AAEL000428: involved in, IDA PMID:17212352

Mo-molybdopterin cofactor biosynthetic process (biological process, GO:0006777)
- Mocs2-1 (Molybdopterin synthase sulfur carrier subunit): involved in, ISS
- AAEL004607: involved in, ISS
- mal1: involved in, ISS
- mal3: involved in, ISS
- mal2: involved in, ISS

NAD+ metabolic process (biological process, GO:0019674)
- kh: involved in, IDA PMID:12974953

actin filament-based movement (biological process, GO:0030048)
- ck: involved in, ISS

activation of innate immune response (biological process, GO:0002218)
- REL1 (Dorsal isoform 1-A): involved in, IMP PMID:15722339

ammonium excretion (biological process, GO:0140734)
- 5575552: involved in, IMP PMID:23755226
- 5573896 (Uricase): involved in, IMP PMID:23755226

antennal development (biological process, GO:0007469)
- dan: involved in, ISS

antennal morphogenesis (biological process, GO:0048800)
- ck: involved in, ISS

anterior/posterior axis specification (biological process, GO:0009948)
- pk (Protein prickle): involved in, ISS

anterior/posterior pattern specification (biological process, GO:0009952)
- abd-A: involved in, ISS

biological_process (biological process, GO:0008150)
- AAEL010189: involved in, ND
- AAEL010953: involved in, ND
- AAEL003858: involved in, ND
- RpS14: involved in, ND
- AAEL006422: involved in, ND
- WDY: involved in, ND
- AAEL009388: involved in, ND

canonical Wnt signaling pathway (biological process, GO:0060070)
- arm: involved in, ISS

carbohydrate metabolic process (biological process, GO:0005975)
- AAEL011789: involved in, ISS
- AAEL002956: involved in, ISS

chaeta morphogenesis (biological process, GO:0008407)
- ck: involved in, ISS

chitin-based cuticle sclerotization (biological process, GO:0007593)
- burs124: involved in, ISS

chromatin remodeling (biological process, GO:0006338)
- Arp5 (Actin-related protein 5): involved in, ISS
- Arp8 (Actin-related protein 8): involved in, ISS
- CARM1: involved in, ISS

cilium assembly (biological process, GO:0060271)
- AAEL010772: involved in, ISS

compound eye development (biological process, GO:0048749)
- dan: involved in, ISS

copulation (biological process, GO:0007620)
- lig (Protein lingerer): involved in, ISS

cuticle development (biological process, GO:0042335)
- AAEL010734: involved in, IMP PMID:31234914

cuticle pigmentation (biological process, GO:0048067)
- burs124: involved in, ISS

cytoskeleton-dependent intracellular transport (biological process, GO:0030705)
- hook: involved in, ISS

defense response to Gram-negative bacterium (biological process, GO:0050829)
- DEFA (Defensin-A): involved in, IDA PMID:7633471

defense response to Gram-positive bacterium (biological process, GO:0050830)
- DEFA: involved in, IDA PMID:7568275; involved in, IDA PMID:7633471

defense response to bacterium (biological process, GO:0042742)
- DEFA: involved in, IDA PMID:8814787

detection of chemical stimulus involved in sensory perception of smell (biological process, GO:0050911)
- Ir76b: involved in, IMP PMID:36261039
- Ir25a: involved in, IMP PMID:36261039
- Ir8a: involved in, IMP PMID:36261039

eating behavior (biological process, GO:0042755)
- SGPRor7: involved in, IMP PMID:23719379

egg chorion assembly (biological process, GO:0007306)
- pxt: involved in, IDA PMID:8900599; involved in, IDA PMID:15522615

endocytosis (biological process, GO:0006897)
- hook: involved in, ISS

endoplasmic reticulum to Golgi vesicle-mediated transport (biological process, GO:0006888)
- Cog3 (Conserved oligomeric Golgi complex subunit 3): involved in, ISS

epigenetic regulation of gene expression (biological process, GO:0040029)
- caly: involved in, ISS

establishment of planar polarity (biological process, GO:0001736)
- pk: involved in, ISS

establishment of tissue polarity (biological process, GO:0007164)
- pk: involved in, ISS

establishment or maintenance of epithelial cell apical/basal polarity (biological process, GO:0045197)
- Moe: involved in, ISS

eye pigment biosynthetic process (biological process, GO:0006726)
- p (BLOC-2 complex member HPS5 homolog): involved in, ISS

gap junction assembly (biological process, GO:0016264)
- shakB: involved in, ISS

generation of precursor metabolites and energy (biological process, GO:0006091)
- Gnpda1: involved in, ISS

glyoxylate catabolic process (biological process, GO:0009436)
- HKT: involved in, IDA PMID:11880382; involved in, IDA PMID:12220660
- AGT: involved in, IDA PMID:16681462

heterochromatin formation (biological process, GO:0031507)
- caly: involved in, ISS

hydrogen peroxide metabolic process (biological process, GO:0042743)
- pxt: involved in, IDA PMID:10871050

imaginal disc-derived wing hair organization (biological process, GO:0035317)
- ck: involved in, ISS

immune response (biological process, GO:0006955)
- psidin (Phagocyte signaling-impaired protein): involved in, ISS

innate immune response (biological process, GO:0045087)
- DEFA: involved in, IDA PMID:8814787; involved in, IDA PMID:7633471; involved in, IDA PMID:7568275

insulin receptor signaling pathway (biological process, GO:0008286)
- InR: involved in, ISS

intra-Golgi vesicle-mediated transport (biological process, GO:0006891)
- Cog3: involved in, ISS

intraciliary transport (biological process, GO:0042073)
- AAEL013294 (Tetratricopeptide repeat protein 30 homolog): involved in, ISS

iron-sulfur cluster assembly (biological process, GO:0016226)
- Nubp1: involved in, ISS
- AAEL012261 (Probable cytosolic Fe-S cluster assembly factor AAEL012261): involved in, ISS

juvenile hormone biosynthetic process (biological process, GO:0006718)
- SDR-1: involved in, IDA PMID:19940247

ketone body catabolic process (biological process, GO:0046952)
- AAEL003729: involved in, ISS

maintenance of mitotic sister chromatid cohesion (biological process, GO:0034088)
- AAEL011819 (MAU2 chromatid cohesion factor homolog): involved in, ISS

maintenance of protein location (biological process, GO:0045185)
- Cdc42 (Cdc42 homolog): involved in, ISS

male sex determination (biological process, GO:0030238)
- Nix (Male determiner protein Nix): involved in, IDA PMID:25999371

male sex differentiation (biological process, GO:0046661)
- Nix: involved in, IDA PMID:25999371

maturation of LSU-rRNA from tricistronic rRNA transcript (SSU-rRNA, 5.8S rRNA, LSU-rRNA) (biological process, GO:0000463)
- AAEL005041 (Ribosome biogenesis protein WDR12 homolog): involved in, ISS

mitochondrial DNA replication (biological process, GO:0006264)
- 5577487: involved in, ISS

mitochondrial electron transport, succinate to ubiquinone (biological process, GO:0006121)
- AAEL005866 (Succinate dehydrogenase assembly factor 2, mitochondrial): involved in, ISS

mitochondrial translational elongation (biological process, GO:0070125)
- AAEL010742: involved in, ISS

mitotic metaphase chromosome alignment (biological process, GO:0007080)
- DCTN2-p50 (Dynactin subunit 2): involved in, ISS

mitotic spindle organization (biological process, GO:0007052)
- DCTN2-p50: involved in, ISS

negative regulation of DNA-templated transcription (biological process, GO:0045892)
- cry: involved in, ISS
- AAEL009382: involved in, ISS

negative regulation of canonical Wnt signaling pathway (biological process, GO:0090090)
- rept: involved in, ISS

negative regulation of host-seeking behavior (biological process, GO:0032539)
- HP-I: involved in, IMP PMID:11931033

negative regulation of synaptic assembly at neuromuscular junction (biological process, GO:0045886)
- dbo (Kelch-like protein diablo): involved in, ISS
- Fsn (F-box/SPRY domain-containing protein 1): involved in, ISS

neuroblast fate commitment (biological process, GO:0014017)
- arm: involved in, ISS

neuroblast fate specification (biological process, GO:0014018)
- nkd: involved in, ISS

neuromuscular synaptic transmission (biological process, GO:0007274)
- Fsn: involved in, ISS

neuropeptide signaling pathway (biological process, GO:0007218)
- sNPF: involved in, ISS
- HP-I: involved in, IMP PMID:11931033
- PBAN: involved in, ISS

nuclear-transcribed mRNA catabolic process, nonsense-mediated decay (biological process, GO:0000184)
- Pym (Partner of Y14 and mago): involved in, ISS
- AAEL003157 (Nonsense-mediated mRNA decay factor SMG8): involved in, ISS

oocyte development (biological process, GO:0048599)
- 15a-2: involved in, IMP PMID:2394318
- 15a-1: involved in, ISS

peptidyl-arginine methylation, to asymmetrical-dimethyl arginine (biological process, GO:0019919)
- CARM1: involved in, ISS

phagocytosis, engulfment (biological process, GO:0006911)
- psidin: involved in, ISS

positive regulation of canonical Wnt signaling pathway (biological process, GO:0090263)
- pont: involved in, ISS

positive regulation of heart contraction (biological process, GO:0045823)
- Crz: involved in, ISS

positive regulation of protein kinase activity (biological process, GO:0045860)
- Cdc42: involved in, ISS

primary miRNA processing (biological process, GO:0031053)
- Ars2 (Serrate RNA effector molecule homolog): involved in, ISS

protein O-linked glycosylation via glucose (biological process, GO:0180059)
- AAEL011121: involved in, ISS

protein adenylylation (biological process, GO:0018117)
- AAEL005383: involved in, ISS

protein autophosphorylation (biological process, GO:0046777)
- InR: involved in, ISS

protein maturation (biological process, GO:0051604)
- Ciao1 (Probable cytosolic iron-sulfur protein assembly protein Ciao1): involved in, ISS

protein phosphorylation (biological process, GO:0006468)
- Cdk8: involved in, ISS

protein polyglutamylation (biological process, GO:0018095)
- AAEL013294: involved in, ISS

protein targeting to lysosome (biological process, GO:0006622)
- p: involved in, ISS

protein-FAD linkage (biological process, GO:0018293)
- AAEL005866: involved in, ISS

proteolysis (biological process, GO:0006508)
- CPB1: involved in, IDA PMID:34658092; involved in, IDA PMID:34750241

regulation of DNA-templated transcription (biological process, GO:0006355)
- abd-A: involved in, ISS
- Arp5: involved in, ISS
- Arp8: involved in, ISS
- dan: involved in, ISS
- CARM1: involved in, ISS

regulation of cell population proliferation (biological process, GO:0042127)
- pont: involved in, ISS
- rept: involved in, ISS

regulation of circadian rhythm (biological process, GO:0042752)
- cry: involved in, ISS

regulation of double-strand break repair via homologous recombination (biological process, GO:0010569)
- AAEL008960: involved in, ISS

regulation of mRNA splicing, via spliceosome (biological process, GO:0048024)
- Nix: involved in, IDA PMID:25999371

regulation of multicellular organism growth (biological process, GO:0040014)
- sNPF: involved in, ISS

regulation of response to food (biological process, GO:0032095)
- sNPF: involved in, ISS

regulation of translational initiation (biological process, GO:0006446)
- eIF3-S9: involved in, ISS

response to light stimulus (biological process, GO:0009416)
- shakB: involved in, ISS

segment specification (biological process, GO:0007379)
- dan: involved in, ISS

sensory perception of smell (biological process, GO:0007608)
- Ir76b: involved in, IMP PMID:36261039
- Ir25a: involved in, IMP PMID:36261039
- Ir8a: involved in, IMP PMID:36261039

sensory perception of sound (biological process, GO:0007605)
- ck: involved in, ISS

signal transduction (biological process, GO:0007165)
- Ir76b: involved in, IMP PMID:36261039
- Ir25a: involved in, IMP PMID:36261039
- Ir8a: involved in, IMP PMID:36261039

synaptic vesicle transport (biological process, GO:0048489)
- unc-104 (Kinesin-like protein unc-104): involved in, ISS

tRNA thio-modification (biological process, GO:0034227)
- AAEL002056 (Cytoplasmic tRNA 2-thiolation protein 2): involved in, ISS
- AAEL011283: involved in, ISS

tRNA wobble uridine modification (biological process, GO:0002098)
- AAEL002056: involved in, ISS
- AAEL011283: involved in, ISS

transcription by RNA polymerase I (biological process, GO:0006360)
- coq2: involved in, ISS

transcription by RNA polymerase III (biological process, GO:0006383)
- coq2: involved in, ISS

trehalose transport (biological process, GO:0015771)
- Tret1: involved in, ISS

ubiquinone biosynthetic process (biological process, GO:0006744)
- coq2: involved in, ISS

urate catabolic process (biological process, GO:0019628)
- 5573896: involved in, IMP PMID:18182492; involved in, IMP PMID:23755226

venom-mediated suppression of blood coagulation (biological process, GO:0044470)
- AAEL006007: involved in, IDA PMID:20363282; involved in, IDA PMID:21167902

vesicle transport along microtubule (biological process, GO:0047496)
- unc-104: involved in, ISS

COG complex (cellular component, GO:0017119)
- Cog3: part of, ISS

Golgi apparatus (cellular component, GO:0005794)
- Papst2: located in, ISS

NuA4 histone acetyltransferase complex (cellular component, GO:0035267)
- rept: part of, ISS

PR-DUB complex (cellular component, GO:0035517)
- caly: part of, ISS

PeBoW complex (cellular component, GO:0070545)
- AAEL005041: part of, ISS

RNA polymerase I complex (cellular component, GO:0005736)
- coq2: part of, ISS

RNA polymerase III complex (cellular component, GO:0005666)
- coq2: part of, ISS

SMC loading complex (cellular component, GO:0032116)
- AAEL011819: part of, ISS

adherens junction (cellular component, GO:0005912)
- Moe: located in, ISS
- arm: located in, ISS

axonemal microtubule (cellular component, GO:0005879)
- AAEL013294: located in, ISS

axoneme (cellular component, GO:0005930)
- AAEL010772: located in, ISS

cellular_component (cellular component, GO:0005575)
- AAEL010189: is active in, ND
- AAEL010953: is active in, ND
- AAEL003858: is active in, ND
- RpS14: is active in, ND
- cue: is active in, ND
- AAEL006422: is active in, ND
- WDY: is active in, ND
- AAEL009388: is active in, ND

chromatin (cellular component, GO:0000785)
- AAEL011819: located in, ISS
- caly: located in, ISS

chromosome (cellular component, GO:0005694)
- pont: located in, ISS
- rept: located in, ISS
- AAEL006684 (Cytokine-like nuclear factor N-PAC): located in, ISS

cilium (cellular component, GO:0005929)
- AAEL013294: located in, ISS

cytoplasm (cellular component, GO:0005737)
- nkd: located in, ISS
- PrBP (Probable cGMP 3',5'-cyclic phosphodiesterase subunit delta): located in, ISS
- cry: located in, ISS
- king-tubby2 (Protein king tubby 2): located in, ISS
- FERH (Ferritin heavy chain): located in, IDA PMID:16503479
- lig: located in, ISS
- ck: located in, ISS
- Gnpda1: located in, ISS
- king-tubby1 (Protein king tubby 1): located in, ISS
- RpL5 (Large ribosomal subunit protein uL18): located in, ISS
- CARM1: located in, ISS

cytosol (cellular component, GO:0005829)
- Mocs2-1: located in, ISS
- Nubp1: located in, ISS
- AAEL004607: located in, ISS
- AAEL002056: located in, ISS
- AAEL011283: located in, ISS

dynactin complex (cellular component, GO:0005869)
- DCTN2-p50: part of, ISS

endoplasmic reticulum (cellular component, GO:0005783)
- CPB1: located in, EXP PMID:25521592

endoplasmic reticulum lumen (cellular component, GO:0005788)
- AAEL011121: located in, ISS

endoplasmic reticulum membrane (cellular component, GO:0005789)
- AAEL008004 (Very long chain fatty acid elongase AAEL008004): located in, ISS

endosome (cellular component, GO:0005768)
- hook: located in, ISS

eukaryotic translation initiation factor 3 complex (cellular component, GO:0005852)
- eIF3-S9: part of, ISS

exon-exon junction complex (cellular component, GO:0035145)
- Pym: part of, ISS

extracellular region (cellular component, GO:0005576)
- DEFA: located in, IDA PMID:8814787; located in, IDA PMID:7633471; located in, IDA PMID:7568275
- Q8T9V9 (Inosine/uridine-preferring nucleoside hydrolase domain-containing protein): located in, IDA PMID:17913537
- A0A1S4FPC9 (Salivary gland surface protein 1): located in, IDA PMID:17913537
- FERH: located in, IDA PMID:16503479
- APY (Apyrase): located in, IDA PMID:17913537
- AAEL010235: located in, IDA PMID:17913537
- sNPF: located in, ISS
- pxt: located in, IC PMID:15522615
- Q1HQG8 (Serpin domain-containing protein): located in, IDA PMID:17913537
- HP-I: located in, IDA PMID:11931033
- PBAN: located in, ISS
- 15a-2: located in, IDA PMID:2394318
- burs124: located in, ISS
- 15a-3 (Vitelline membrane protein 15a-3): located in, ISS
- AAEL007634 (Protein KRTCAP2 homolog): located in, IDA PMID:17204158
- 15a-1: located in, ISS
- Crz: located in, ISS
- D7: located in, IDA PMID:17913537

gap junction (cellular component, GO:0005921)
- shakB: located in, ISS

lysosome (cellular component, GO:0005764)
- psidin: located in, ISS

membrane (cellular component, GO:0016020)
- AAEL005383: located in, ISS

microtubule associated complex (cellular component, GO:0005875)
- unc-104: part of, ISS

mitochondrial inner membrane (cellular component, GO:0005743)
- coq2: located in, ISS
- mt:Cyt-b (Cytochrome b): located in, ISS
- mt:CoIII: located in, ISS
- AAEL003858: located in, ISS
- COII: located in, ISS
- AAEL003813 (Mitochondrial GTPase 1): located in, ISS
- mt:CoI: located in, ISS

mitochondrial matrix (cellular component, GO:0005759)
- AAEL011789: located in, ISS
- AAEL002956: located in, ISS

mitochondrial nucleoid (cellular component, GO:0042645)
- 5577487: located in, ISS

mitochondrial outer membrane (cellular component, GO:0005741)
- kh: located in, ISS

mitochondrion (cellular component, GO:0005739)
- AAEL005866: located in, ISS
- AAEL003729: located in, ISS
- retm (Protein real-time): located in, ISS
- AAEL001134: located in, ISS

molybdopterin synthase complex (cellular component, GO:1990140)
- Mocs2-1: part of, ISS

neuromuscular junction (cellular component, GO:0031594)
- Fsn: located in, ISS

nucleoplasm (cellular component, GO:0005654)
- AAEL011819: located in, ISS
- Ars2: located in, ISS

nucleus (cellular component, GO:0005634)
- AAEL011819: located in, ISS
- nkd: located in, ISS
- PrBP: located in, ISS
- dan: located in, ISS
- AAEL008960: located in, ISS
- cry: located in, ISS
- pont: located in, ISS
- king-tubby2: located in, ISS
- AAEL009382: located in, ISS
- rept: located in, ISS
- Cdk8: located in, ISS
- king-tubby1: located in, ISS
- caly: located in, ISS
- RpL5: located in, ISS
- CARM1: located in, ISS

peroxisome (cellular component, GO:0005777)
- HKT: located in, ISS
- AGT: located in, ISS

plasma membrane (cellular component, GO:0005886)
- Moe: located in, ISS
- Tret1: located in, ISS
- pk: located in, ISS
- snmp1 (Sensory neuron membrane protein 1): located in, ISS

synapse (cellular component, GO:0045202)
- Fsn: located in, ISS

vesicle (cellular component, GO:0031982)
- DCTN2-p50: located in, ISS
